Organism: Homo sapiens
Source: ChEA3 tissue library, breast
Content: genes co-expressed with the factor in samples of this tissue

Co-expressed genes (300):
PRMT6, TRIM37, HIPK1, DCLRE1B, PSMD6, RPS6KB1, LRRC37A16P, SKA2, HEATR6, HMGN1, NRAS, USP10, COIL, TLK2, USP32, BRIP1, POLE3, APPBP2, GABPB1, CSDE1, TUBD1, NCOA3, BCAS2, FAM120AOS, THOC7,
ZFP1, NOL11, RFWD3, FTSJ3, PPM1D, ATMIN, ARPP19, TOP2B, SENP1, NELFCD, SIKE1, AP1G1, HNRNPLL, E2F6, B3GALNT1, TIMELESS, IST1, VTI1B, ZMYND11, BAG5, ISOC1, ZNF572, SF3B3, MCM6, MYO5C,
KIF22, CEP15, WWOX, VAPB, SMARCD2, PSMD7, ZNF48, ZBTB26, CALM1, KRT18, NBN, LMNB1, GID8, LEO1, CDYL2, ATP9A, ZDHHC20, BCAS3, NUCKS1, HENMT1, ZBTB2, MED13, SPOPL, SLC9A2, STRBP,
INTS2, SMG8, DHX40, ALG10, ANKRD18EP, PSPC1, ATF1, NMD3, CLTC, SUMO3, PFDN4, TBC1D30, ATXN7L3B, PRELID3B, TBK1, ADAT1, RBM8A, FANCI, SRSF1, MCM2, TBX2, UBR5, UBR7, MCM7, TAF11,
RBAK, SPTSSB, PPM1A, DCAF7, DDX23, PSMD12, ZNF217, SUPT4H1, ALDH5A1, NRCAM, CENPN, RAE1, FAM217B, TDG, RNF139, SET, CHD6, TOP1, AP4E1, ALKBH1, AP4B1, CCDC47, GNA13, BRI3BP, RTF2,
RP11-382A20.3, SETD3, TACO1, MTMR4, SLC25A24, USP7, SART3, GRHL2, ARID2, FBP1, DSCAM, GPD1L, TRIQK, TTF2, PRKAR1A, OSGIN2, MRM2, EIF4B, PPP1R15B, ZNF367, AAGAB, FOXA1, HNRNPF, ASB7, DYNLL2,
STX17, DDX19B, HMGB1, GSKIP, CAND1, RAD51C, PPP2R5E, ZNF12, SLC25A15, DBF4, GPR27, LIN54, PARD6B, ZBTB14, RAB22A, RFC3, PLEKHF2, ADAMTS19, EPB41L5, GNPNAT1, PDIK1L, TBL1X, CBX1, TSPYL1, POC1B-GALNT4,
SIN3A, DDX6, PPP6R3, FREM2, STYX, RMND5B, EPCAM, CCDC170, RBM4, EIF5, PWWP2A, CSTF1, EAF1, H3-3B, ENSA, GINS1, CDYL, BARD1, BEND3P1, DCPH1, TDRKH, PPP1R3D, CHMP2B, DAZAP2, RAD54B,
ADRA2C, DCP2, UBFD1, CMTR2, GPHRB, TMED8, BLM, CERS2, PRR11, MREG, GMCL1, RAD23B, LYSET, E2F8, MRPL9, VHL, THUMPD3, HNRNPK, GRB2, TOPBP1, KRT8, TDH, TYW2, ASTE1, PKP4,
CCDC117, MEPCE, MAPK6, PMS2, IREB2, CABLES2, BAMBI, SIX4, ATXN1L, SP3, SEPHS1, BOD1, TMPOP2, TMEM183A, PRIM1, MBNL3, VEZF1, DHX9, TFAP2C, RABIF, VSIG10, MBD4, HSDL1, PAPOLA, EAPP,
MCM4, CUX1, NIF3L1, C3orf38, TAF7, GFRA1, BRCA2, GON7, SULF2, OTUD6B, EXOC6, XRCC5, IL17D, TSN, CDC50B, ZNRF1, ERI2, BCLAF1, GZF1, AGGF1, SYNCRIP, SYTL2, TPTE, NEDD1, GPD2,
RMI2, GLE1, ODF2, MYBL2, LRATD2, SF3B2, TPD52L1, FRAT1, GSR, THAP11, CACNG4, IPO4, HMGN2, ZNF148, PCNPP1, RAB15, CHD8, NUDT21, MIER3, PRC1, SUPT16H, FAM86JP, KMT5B, NSD1, H2BC20P

Transcription factor: CTCF (CCCTC-binding factor)
